Gene set: regulation of protein sumoylation
Species: Homo sapiens
Database: Harmonizome dataset GO Biological Process Annotations
Description: Any process that modulates the frequency, rate or extent of the addition of SUMO groups to a protein. (Gene Ontology, GO_0033233)
Link: http://amigo.geneontology.org/amigo/term/GO:0033233
Set type: biological process
Association: gene-biological process associations from curated gene annotations
Measurement: association by literature curation

Genes (16):
TOLLIP MUL1 HMG20B CAPN3 PARK7 PIAS1 CTNNB1 EGR1 PIAS4 PIAS3 TRAF7 AHRR HDAC4 RWDD3 RASD2 ARNT
